# negative regulation of mRNA catabolic process

Organism: Mus musculus
Source: Gene Ontology annotations
Aspect: biological process
Evidence codes: IEA electronic annotation; ISO sequence orthology

Any process that stops, prevents or reduces the frequency, rate or extent of mRNA catabolic process.

Genes annotated directly (3):
- Fxr1 (FMR1 autosomal homolog 1): involved in, IEA; ISO
- Pkp1 (plakophilin 1): involved in, IEA; ISO
- Pkp3 (plakophilin 3): involved in, IEA; ISO

Further genes annotated to more specific terms (81):
Qki Mettl14 Tent5c Tent5b Tardbp Boll Srsf1 Adarb2 Nbas Tent5a L1td1 Zc3h14 Zar1 Tirap Upf3a Tob1 Igf2bp1 Paip1 Dicer1 Mir466l Cryz Dnd1 Hnrnpab A1cf Taf15
Rbm47 Fam76b Fus Elavl1 Vegfa Rbm46 Noct Slirp Lrpprc Hnrnpa0 Tent5d Nicol1 Syncrip Vip Mapkapk2 Slc11a1 Csde1 Prrc2b Meioc Dhx9 Hnrnpu Igf2bp2 Myd88 Zfp36 Ybx1
Nrde2 Tent4a Prrc2a Rbm24 Angel2 Rbm38 Traf2 Gdnf Igf2bp3 Hnrnpd Mtor Thrap3 Dhx34 Cirbp Fbll1 Secisbp2 Traf3ip2 Tent4b Traf5 E2f1 Elavl4 Pabpc1 Cfap161 Rbm10 Larp1
Eif4enif1 Axin2 Dazl Ikbke Apobec1 Ybx2

Identifier: GO:1902373
Synonyms: down regulation of mRNA breakdown; down regulation of mRNA catabolic process; down regulation of mRNA catabolism; down regulation of mRNA degradation; down-regulation of mRNA breakdown; down-regulation of mRNA catabolic process
Parent terms: is a positive regulation of gene expression; is a regulation of mRNA catabolic process; is a negative regulation of RNA catabolic process; is a negative regulation of mRNA metabolic process
Regulates: negatively regulates mRNA catabolic process
Child terms with annotated genes: mRNA stabilization (70); negative regulation of deadenylation-dependent decapping of nuclear-transcribed mRNA (1); negative regulation of nuclear-transcribed mRNA catabolic process, deadenylation-dependent decay (11); negative regulation of mitochondrial mRNA catabolic process (2); negative regulation of nuclear-transcribed mRNA catabolic process, nonsense-mediated decay (9)
